# MP_ABNORMAL_PANCREATIC_DELTA_CELL_NUMBER

Organism: Mus musculus
Source: MSigDB 2026.2.Mm, Mammalian Phenotype Ontology

any anomaly in the number of the cells of the pancreas that secrete somatostatin

Members (12):
Aldh1b1 Arx Glis3 Insm1 Mnx1 Neurod1 Onecut1 Pax4 Pcsk2 Sec61a1 Sox9 Zfp800

Exact source: MP:0020579
